chemical compound accumulation: decreased (lithium(1+))
Saccharomyces cerevisiae S288C, Saccharomyces Genome Database phenotype annotations

Parent terms: is a chemical compound accumulation: decreased

Genes whose perturbation gives this phenotype (9):
- HAL5 (protein kinase HAL5): overexpression, classical genetics, treated with LiCl (0.1M for 3 hours) PMID:10207057
- HUR1 (Hur1p): null, homozygous diploid, lithium chloride (0.2M), intracellular content decreased relative to the wild-type control PMID:20206679
- NRG1 (transcriptional regulator NRG1): null, homozygous diploid, lithium chloride (0.2M), intracellular content decreased relative to the wild-type control PMID:20206679
- PSP2 (Psp2p): null, homozygous diploid, lithium chloride (0.2M), intracellular content decreased relative to the wild-type control PMID:20206679
- PTK2 (protein kinase PTK2): null, classical genetics, lithium chloride (40mM), reduction in the average cellular uptake of lithium ions relative to wt cells PMID:38053573
- QDR2 (cation transporter): overexpression, classical genetics, lithium chloride (0.4M) PMID:23106982
- SAT4 (serine/threonine protein kinase SAT4): overexpression, classical genetics, treated with LiCl (0.1M for 3 hours) PMID:10207057
- SPT20 (Spt20p): null, classical genetics, lithium chloride (100mM), significant 0.6-fold decrease in the accumulation of Li+ relative to wt cells treated with a nonleth PMID:38142127
- URE2 (glutathione peroxidase): null, homozygous diploid, lithium chloride (0.2M), intracellular content decreased relative to the wild-type control PMID:20206679
